GO term: N-acetyltransferase activity
Species: Sus scrofa
Database: Gene Ontology annotations
Description: Catalysis of the transfer of an acetyl group to a nitrogen atom on the acceptor molecule.
Identifier: GO:0008080
Parent terms: is a acetyltransferase activity
Child terms with annotated genes: aralkylamine N-acetyltransferase activity (1); arylamine N-acetyltransferase activity (2); diamine N-acetyltransferase activity (3); glucosamine 6-phosphate N-acetyltransferase activity (1); heparan-alpha-glucosaminide N-acetyltransferase activity (2); protein N-acetyltransferase activity (42); tRNA cytidine N4-acetyltransferase activity (1); mRNA cytidine N-acetyltransferase activity (1); 18S rRNA cytidine N-acetyltransferase activity (1)
Aspect: molecular function
Evidence codes: IBA biological aspect of ancestor; IEA electronic annotation; ISS sequence or structural similarity

Genes annotated directly (5):
- ASPNAT (aspartate N-acetyltransferase): enables, IEA; IBA
- NAT14 (N-acetyltransferase 14 (putative)): enables, IEA; IBA
- NAT8 (N-acetyltransferase 8 (putative)): enables, IEA; IBA
- SAT1 (spermidine/spermine N1-acetyltransferase 1): enables, ISS; IEA
- SAT2 (spermidine/spermine N1-acetyltransferase family member 2): enables, ISS; IBA

Genes annotated directly: enables, IEA (8):
ESCO1, HYAL1, LOC100518330, NAA10, NAA11, NAT10, NAT9, SMARCE1

Further genes annotated to more specific terms (42):
- GNPNAT1 (glucosamine-phosphate N-acetyltransferase 1)
- NAA30 (N-alpha-acetyltransferase 30, NatC catalytic subunit)
- LOC100154844 (heparan-alpha-glucosaminide N-acetyltransferase)
- KAT2A (lysine acetyltransferase 2A)
- BRPF3 (bromodomain and PHD finger containing 3)
- CLOCK (clock circadian regulator)
- NCOA3 (nuclear receptor coactivator 3)
- NAA20 (N-alpha-acetyltransferase 20, NatB catalytic subunit)
- HAT1 (histone acetyltransferase 1)
- GTF2B (general transcription factor IIB)
- LOC100511540 (arylamine N-acetyltransferase 1)
- BRD1 (bromodomain containing 1)
- BLOC1S1 (biogenesis of lysosomal organelles complex 1 subunit 1)
- GTF3C4 (general transcription factor IIIC subunit 4)
- JADE1 (jade family PHD finger 1)
- KAT6A (lysine acetyltransferase 6A)
- ING3 (inhibitor of growth family member 3)
- EP300 (E1A binding protein p300)
- HGSNAT (heparan-alpha-glucosaminide N-acetyltransferase)
- NAA50 (N-alpha-acetyltransferase 50, NatE catalytic subunit)
- A0A287BPL9
- MCM3AP (minichromosome maintenance complex component 3 associated protein)
- CREBBP (CREB binding protein)
- KAT7 (lysine acetyltransferase 7)
- MEAF6 (MYST/Esa1 associated factor 6)
- KAT6B (lysine acetyltransferase 6B)
- KAT5 (lysine acetyltransferase 5)
- NAA40 (N-alpha-acetyltransferase 40, NatD catalytic subunit)
- ESCO2 (establishment of sister chromatid cohesion N-acetyltransferase 2)
- ATAT1 (alpha tubulin acetyltransferase 1)
- A0A287BSV4
- KAT14 (lysine acetyltransferase 14)
- A0A480RQR3
- TAF9 (TATA-box binding protein associated factor 9)
- ACRBP (acrosin binding protein)
- KAT2B (lysine acetyltransferase 2B)
- USP22 (ubiquitin specific peptidase 22)
- KAT8 (lysine acetyltransferase 8)
- TAF10 (TATA-box binding protein associated factor 10)
- ATF2 (activating transcription factor 2)
- NAA60 (N-alpha-acetyltransferase 60, NatF catalytic subunit)
- NCOA1 (nuclear receptor coactivator 1)
